Aspergillosis, Allergic Bronchopulmonary
Homo sapiens, Enrichr library DisGeNET

Set type: genes associated with a disease
Resource: https://www.disgenet.org

Genes (21):
AGA, ALOX15, CFTR, CXCL8, FLVCR2, FOXP3, HLA-DRB1, IFNG, IL10, MBL2, MBL3P, MMP9, PLF, PPBP, QPCT, RBM45, SFTPA1, SFTPA2, SLC9A6, SOD2, TLR9
